Set: Glycogen storage disease due to acid maltase deficiency, infantile onset ORPHA:308552
Species: Homo sapiens
Database: Enrichr library Orphanet Augmented 2021
Set type: genes associated with a disease
Resource: http://www.orphadata.org/

Genes (101):
- ABCA2 (ATP binding cassette subfamily A member 2)
- ABCD1 (ATP binding cassette subfamily D member 1)
- ADAM15 (ADAM metallopeptidase domain 15)
- AGPAT2 (1-acylglycerol-3-phosphate O-acyltransferase 2)
- AKT1 (AKT serine/threonine kinase 1)
- AMDHD2 (amidohydrolase domain containing 2)
- ANAPC2 (anaphase promoting complex subunit 2)
- ARAP1 (ArfGAP with RhoGAP domain, ankyrin repeat and PH domain 1)
- ARFGAP1 (ARF GTPase activating protein 1)
- ARHGEF10L (Rho guanine nucleotide exchange factor 10 like)
- ARSA (arylsulfatase A)
- ATG2A (autophagy related 2A)
- ATP13A1 (ATPase 13A1)
- ATP6AP1 (ATPase H+ transporting accessory protein 1)
- BTBD2 (BTB domain containing 2)
- CIC (capicua transcriptional repressor)
- CLCN7 (Cl-/H+ antiporter 7)
- CORO1B (coronin 1B)
- CTSD (cathepsin D)
- FAAP100 (FA core complex associated protein 100)
- FAM234A (family with sequence similarity 234 member A)
- FASTK (Fas activated serine/threonine kinase)
- FBXW5 (F-box and WD repeat domain containing 5)
- FKBP8 (FKBP prolyl isomerase 8)
- GAA (alpha glucosidase)
- GLI4 (GLI family zinc finger 4)
- GNB2 (G protein subunit beta 2)
- GPAA1 (glycosylphosphatidylinositol anchor attachment 1)
- GRINA (glutamate ionotropic receptor NMDA type subunit associated protein 1)
- GRN (granulin precursor)
- HDAC10 (histone deacetylase 10)
- HS1BP3 (HCLS1 binding protein 3)
- HSF1 (heat shock transcription factor 1)
- IDUA (alpha-L-iduronidase)
- INTS1 (integrator complex subunit 1)
- LMF2 (lipase maturation factor 2)
- MAN1B1 (mannosidase alpha class 1B member 1)
- MAN2B1 (mannosidase alpha class 2B member 1)
- MOGS (mannosyl-oligosaccharide glucosidase)
- MPND (MPN domain containing)
- NAGLU (N-acetyl-alpha-glucosaminidase)
- NCLN (nicalin)
- NOXA1 (NADPH oxidase activator 1)
- NPEPL1 (aminopeptidase like 1)
- NUCB1 (nucleobindin 1)
- OGFR (opioid growth factor receptor)
- OS9 (OS9 endoplasmic reticulum lectin)
- PCED1A (PC-esterase domain containing 1A)
- PCNX3 (pecanex 3)
- PFKL (phosphofructokinase, liver type)
- PGAP3 (post-GPI attachment to proteins phospholipase 3)
- PGAP6 (post-GPI attachment to proteins 6)
- PIGQ (phosphatidylinositol glycan anchor biosynthesis class Q)
- PLD2 (phospholipase D2)
- PLD3 (phospholipase D family member 3)
- PLPPR2 (phospholipid phosphatase related 2)
- PLXNB2 (plexin B2)
- PNPLA2 (patatin like domain 2, triacylglycerol lipase)
- PNPLA6 (patatin like domain 6, lysophospholipase)
- POR (cytochrome p450 oxidoreductase)
- PRKCSH (PRKCSH beta subunit of glucosidase II)
- PSAP (prosaposin)
- PTOV1 (PTOV1 extended AT-hook containing adaptor protein)
- PWWP2B (PWWP domain containing 2B)
- RAB40C (RAB40C, member RAS oncogene family)
- RFNG (RFNG O-fucosylpeptide 3-beta-N-acetylglucosaminyltransferase)
- RGL2 (ral guanine nucleotide dissociation stimulator like 2)
- RHOT2 (ras homolog family member T2)
- SBNO2 (strawberry notch homolog 2)
- SCYL1 (SCY1 like pseudokinase 1)
- SDF4 (stromal cell derived factor 4)
- SELENOO (selenoprotein O)
- SGSH (N-sulfoglucosamine sulfohydrolase)
- SLC26A11 (solute carrier family 26 member 11)
- SLC27A3 (solute carrier family 27 member 3)
- SLC38A10 (solute carrier family 38 member 10)
- SLC39A13 (solute carrier family 39 member 13)
- SLC75A1 (solute carrier family 75 member 1)
- SORBS3 (sorbin and SH3 domain containing 3)
- SPATA20 (spermatogenesis associated 20)
- SSH3 (slingshot protein phosphatase 3)
- TELO2 (telomere maintenance 2)
- TMEM115 (transmembrane protein 115)
- TMEM150A (transmembrane protein 150A)
- TMEM184B (transmembrane protein 184B)
- TMEM259 (transmembrane protein 259)
- TMEM94 (transmembrane protein 94)
- TOM1 (target of myb1 membrane trafficking protein)
- TP53I13 (tumor protein p53 inducible protein 13)
- TSC2 (TSC complex subunit 2)
- TTYH3 (tweety family member 3)
- UBTD1 (ubiquitin domain containing 1)
- ULK1 (unc-51 like autophagy activating kinase 1)
- VPS9D1 (VPS9 domain containing 1)
- WDR24 (WD repeat domain 24)
- WDR81 (WD repeat domain 81)
- ZC3H3 (zinc finger CCCH-type containing 3)
- ZDHHC8 (zDHHC palmitoyltransferase 8)
- ZFTRAF1 (zinc finger TRAF-type and ring finger containing 1)
- ZMYND15 (zinc finger MYND-type containing 15)
- ZNF865 (zinc finger protein 865)
